erythrocyte enucleation
Macaca mulatta, Gene Ontology annotations

The process in which nucleated precursor cells lose their nucleus during erythrocyte maturation.

Identifier: GO:0043131
Parent terms: is a enucleation; part of enucleate erythrocyte maturation
Aspect: biological process
Evidence codes: IEA electronic annotation

Genes annotated directly (2):
- NEMP1 (nuclear envelope integral membrane protein 1): involved in, IEA
- PLEK2 (pleckstrin 2): involved in, IEA
